Organism: Caenorhabditis elegans
Source: WormEnrichr library Phenotypes WormBase 2018
Set type: genes associated with a phenotype

Genes (56):
air-2 him-10 vrk-1 cgh-1 cal-6 taf-5 pygl-1 puf-5 cpsf-2 dut-1 rfl-1 spd-2 mbk-2 gpr-1 air-1 syf-1 mcm-6 ptr-2 npp-9 puf-10 dhc-1 car-1 cyk-4 mix-1 gpr-2
zen-4 knl-3 cks-1 sep-1 cyp-31A2 ruvb-2 dao-5 puf-7 eftu-2 cdc-14 ZK1127.5 cyb-3 tbg-1 zyg-11 puf-3 puf-6 sds-22 rfc-4 rnr-2 cogc-6 gfat-2 bir-1 lin-5 rack-1 rsa-1
smc-4 spd-5 C17G10.13 pcn-1 ran-1 rga-3

Set: cytokinesis fails early emb WBPhenotype:0001130
